AC074212.5
Homo sapiens, miEAA, NPInter mature

microRNAs (22):
hsa-miR-1224-3p, hsa-miR-125a-3p, hsa-miR-125b-5p, hsa-miR-129-2-3p, hsa-miR-129-5p, hsa-miR-138-2-3p, hsa-miR-141-3p, hsa-miR-185-3p, hsa-miR-200a-5p, hsa-miR-212-5p, hsa-miR-214-5p, hsa-miR-219a-5p, hsa-miR-296-3p, hsa-miR-3139, hsa-miR-339-5p, hsa-miR-4319, hsa-miR-485-3p, hsa-miR-494-3p, hsa-miR-665, hsa-miR-668-3p, hsa-miR-6884-5p, hsa-miR-7-2-3p
